GO Biological Process Annotations 2023
Organism: Homo sapiens
Source: Harmonizome
curated annotations of genes with biological processes

pyrimidine ribonucleoside diphosphate catabolic process: ENTPD4, ENTPD5, ENTPD7
  The chemical reactions and pathways resulting in the breakdown of pyrimidine ribonucleoside diphosphate, a compound consisting of a pyrimidine base linked to a ribose sugar esterified with diphosphate on the sugar. (Gene Ontology, GO_0009195)
zeaxanthin metabolic process: BCO2, RPE65
positive regulation of monocyte extravasation: AGER, CCR2, CD47
  Any process that activates or increases the frequency, rate or extent of monocyte extravasation. (Gene Ontology, GO_2000439)
indolalkylamine metabolic process: AANAT, ASMT, ATP7A
  The chemical reactions and pathways involving indolalkylamines, indole or indole derivatives containing a primary, secondary, or tertiary amine group. (Gene Ontology, GO_0006586)
positive regulation of fear response: GRP, GRPR, MEF2C, NPAS2
  Any process that activates or increases the frequency, rate or extent of fear response. (Gene Ontology, GO_1903367)
positive regulation of muscle tissue development: FLOT1, MEF2C, MRTFB
  Any process that activates or increases the frequency, rate or extent of muscle tissue development. (Gene Ontology, GO_1901863)
regulation of polarized epithelial cell differentiation: AHI1, AJAP1
  Any process that modulates the frequency, rate or extent of polarized epithelial cell differentiation. (Gene Ontology, GO_0030860)
regulation of alpha-beta T cell activation: AGER, CRTAM, LILRB1, VSIR
  Any process that modulates the frequency, rate or extent of alpha-beta T cell activation. (Gene Ontology, GO_0046634)
negative regulation of protein K48-linked deubiquitination: PARK7, UBXN1
  Any process that stops, prevents or reduces the frequency, rate or extent of protein K48-linked deubiquitination. (Gene Ontology, GO_1903094)
mesenchymal cell apoptotic process: TBX1
  Any apoptotic process in a mesenchymal cell. A mesenchymal cell is a loosely associated cell that is part of the connective tissue in an organism. Mesenchymal cells give rise to more mature connective tissue cell types. (Gene Ontology, GO_0097152)
embryonic lung development: PDGFA, TBX4
  The process occurring during the embryonic phase whose specific outcome is the progression of the lung over time, from its formation to the mature structure. (Gene Ontology, GO_1990401)
negative regulation of fibroblast migration: MACIR, FGF2, HAS1, HYAL2, ITGB1BP1, RAC1
  Any process that decreases the rate, frequency or extent of fibroblast cell migration. Fibroblast cell migration is accomplished by extension and retraction of a pseudopodium. (Gene Ontology, GO_0010764)
protein deglycation, glyoxal removal: PARK7
positive regulation of endodeoxyribonuclease activity: AKT1, DDX11, PRKCD, RPS3
keratinocyte development: EXPH5
  The process whose specific outcome is the progression of a keratinocyte over time, from its formation to the mature structure. (Gene Ontology, GO_0003334)
thymine catabolic process: ALDH6A1, DPYD, DPYS
  The chemical reactions and pathways resulting in the breakdown of thymine, 5-methyluracil, one of the two major pyrimidine bases present (as thymidine) in DNA but not found in RNA other than (as ribothymidine) in transfer RNA, where it is a minor base. (Gene Ontology, GO_0006210)
negative regulation of cell volume: ANO6, CLCN3, KCNMA1, P2RX7, SHANK3
  Any process that decreases cell volume. (Gene Ontology, GO_0045794)
regulation of leukocyte apoptotic process: ADAM17, CD3G, HCLS1, MERTK
  Any process that modulates the frequency, rate or extent of leukocyte apoptotic process. (Gene Ontology, GO_2000106)
response to folic acid: FOLR1
  Any process that results in a change in state or activity of a cell or an organism (in terms of movement, secretion, enzyme production, gene expression, etc.) as a result of a folic acid stimulus. (Gene Ontology, GO_0051593)
response to gonadotropin: LHCGR, NSMF, PAX8, SLC5A5, TGFBR3, WT1
  Any process that results in a change in state or activity of a cell or an organism (in terms of movement, secretion, enzyme production, gene expression, etc.) as a result of a gonadotropin stimulus. (Gene Ontology, GO_0034698)
negative regulation of vasculature development: ANGPTL7
  Any process that stops, prevents or reduces the frequency, rate or extent of vasculature development. (Gene Ontology, GO_1901343)
glandular epithelial cell differentiation: BMP2, FGFR2, INSM1, LOC105371045, NEUROD1
  The process in which a relatively unspecialized cell acquires specialized features of a glandular epithelial cell. A glandular epithelial cell is a columnar/cuboidal epithelial cell found in a two dimensional sheet with a free surface exposed to the lumen of a gland. (Gene Ontology, GO_0002067)
aldosterone biosynthetic process: CACNA1H, CYP11B1, CYP11B2
  The chemical reactions and pathways resulting in the formation of aldosterone, a corticosteroid hormone that is produced by the zona glomerulosa of the adrenal cortex and regulates salt (sodium and potassium) and water balance. (Gene Ontology, GO_0032342)
IMP salvage: HPRT1
  Any process which produces inosine monophosphate from derivatives of it, without de novo synthesis. (Gene Ontology, GO_0032264)
protein transport within lipid bilayer: RFTN1, RILPL1, RILPL2
  The directed movement of a protein from one location to another within a lipid bilayer. (Gene Ontology, GO_0032594)
regulation of Schwann cell differentiation: CDK1, DICER1, EGR2
  Any process that modulates the frequency, rate or extent of Schwann cell differentiation. (Gene Ontology, GO_0014038)
negative regulation of cell maturation: EDNRB, NPPC, PAEP, WEE2
  Any process that stops, prevents or reduces the frequency, rate or extent of cell maturation. (Gene Ontology, GO_1903430)
negative regulation of exosomal secretion: ATP9A, PRKN, RAB7A, VPS4B
  Any process that stops, prevents or reduces the frequency, rate or extent of exosomal secretion. (Gene Ontology, GO_1903542)
protein linear polyubiquitination: RBCK1, RNF31, SHARPIN
  A protein ubiquitination process in which a linear polymer of ubiquitin, formed by the amino-terminal methionine (M1) of one ubiquitin molecule and by the carboxy-terminal glycine (G76) of the next, is added to a protein. (Gene Ontology, GO_0097039)
myo-inositol import across plasma membrane: SLC5A3
